Disease: B-cell lymphoma
Species: Rattus norvegicus
Database: Rat Genome Database disease ontology annotations
Description: A non-Hodgkin lymphoma that has material basis in B cells.
Identifier: DOID:707
Synonyms: B-cell lymphocytic neoplasm; B-cell lymphomas; B-Cell Non-Hodgkin Lymphoma, Somatic; B-cell non-Hodgkins lymphoma
Parent terms: is a non-Hodgkin lymphoma; is a leukocyte disease
Child terms with annotated genes: mantle cell lymphoma (18); marginal zone lymphoma (8); follicular lymphoma (20); lymphoplasmacytic lymphoma (7); B-lymphoblastic leukemia/lymphoma (111); large B-cell lymphoma (61); mature B-cell neoplasm (190); Lymphoma, AIDS-Related (5); JOINT CONTRACTURES, OSTEOCHONDROMAS, AND B-CELL LYMPHOMA (1)
Further genes annotated only to more specific terms: 307
Evidence codes: IEP expression pattern; ISO sequence orthology; ISS sequence or structural similarity

Genes annotated directly (26):
- Btk (Bruton tyrosine kinase): treatment, ISO PMID:25662332; ISO PMID:28348046
- Lgals1 (galectin 1): IEP PMID:16733672
- Cbx7 (chromobox 7): ISO PMID:17374722
- Eaf2 (ELL associated factor 2): ISO from CTD PMID:20564326
- Bcl6 (BCL6, transcription repressor): ISO PMID:11821949
- Il21r (interleukin 21 receptor): ISO PMID:11821949
- Kat5 (lysine acetyltransferase 5): severity, ISO PMID:17728759
- Tnfsf9 (TNF superfamily member 9): ISO PMID:10202049
- Abcg2 (ATP binding cassette subfamily G member 2): susceptibility, ISO PMID:21918980
- Brd2 (bromodomain containing 2): ISO PMID:14563639
- Mir143 (microRNA 143): ISO from CTD PMID:17892514
- Aicda (activation-induced cytidine deaminase): ISO PMID:17251349
- Csf3 (colony stimulating factor 3): ISO from CTD PMID:11042651
- Ptgs2 (prostaglandin-endoperoxide synthase 2): ISO from CTD PMID:14654083
- Plaa (phospholipase A2, activating protein): ISO from ClinVar PMID:16199547
- Mir145 (microRNA 145): ISO from CTD PMID:17892514
- Tnfsf8 (TNF superfamily member 8): ISO from CTD PMID:9058727
- Stat5a (signal transducer and activator of transcription 5A): ISO PMID:27018255
- Jak3 (Janus kinase 3): ISO from CTD PMID:24837469
- Nras (NRAS proto-oncogene, GTPase): ISO from CTD PMID:14633661
- Cd40 (CD40 molecule): ISO PMID:20616215
- Ezh2 (enhancer of zeste 2 polycomb repressive complex 2 subunit): ISS from MouseDO | severity, ISO PMID:23982173 | treatment, ISO PMID:29456795
- Bcl2l2 (Bcl2-like 2): disease progression, ISO PMID:28094768
- Ptpn1 (protein tyrosine phosphatase, non-receptor type 1): ISO from CTD PMID:24531327
- Csf2 (colony stimulating factor 2): treatment, ISO PMID:8469286
- Blm (BLM RecQ like helicase): ISO from ClinVar PMID:17576681
